Gene set: Childhood Large Cell Lymphoma
Species: Homo sapiens
Database: Harmonizome dataset DisGeNET Gene-Disease Associations
Link: https://www.disgenet.org/browser/0/1/0/C0281710
Set type: disease
Association: gene-disease associations curated from genetic association studies
Measurement: genetic association by data aggregation from genome-wide association and other genetic association studies

Genes (26):
TMED2, TNFRSF8, CD9, IRF4, ALK, TP53, BCL6, CLTA, NRSN1, GUCY2D, CHP1, ATAD1, RTEL1, PDLIM7, IL4, BCL2, SCAPER, LOC102724971, CDKN2A, NCAM1, TPPP, RFXANK, LOC102723407, SIRPB1, IL10,
PTPRC
